Haliotis cracherodii: curated Gene Ontology annotations
Source: UniProt-GOA
Evidence codes: ISS sequence or structural similarity

acrosomal lumen (cellular component, GO:0043160)
- Q01380 (Egg-lysin): located in, ISS

single fertilization (biological process, GO:0007338)
- Q01380: involved in, ISS
